intestinal cancer
Saccharomyces cerevisiae S288C, Alliance of Genome Resources disease annotations

A gastrointestinal system cancer that is located in the intestine.

Identifier: DOID:10155
Synonyms: intestinal cancers; intestines cancer; malignant intestinal tumors; malignant neoplasm of intestine
Parent terms: is a gastrointestinal system cancer; is a Intestinal Neoplasms
Child terms with annotated genes: small intestine cancer (3); large intestine cancer (161)
Evidence codes: IEA electronic annotation; IMP mutant phenotype; ISS sequence or structural similarity

Associated genes (11):
- EMC1 (Emc1p): implicated via orthology, IEA based on EMC1 (Dme)
- RAS2 (Ras family GTPase RAS2): implicated via orthology, IEA based on Ras85D (Dme)
- MRE11 (MRX complex nuclease subunit): implicated, IMP PMID:34075539; ISS based on MRE11 (Hsa) PMID:34075539
- EMC3 (ER membrane complex subunit EMC3): implicated via orthology, IEA based on EMC3 (Dme)
- TEP1 (putative phosphatidylinositol-3,4,5-trisphosphate 3-phosphatase): implicated via orthology, IEA based on Pten (Dme)
- MPC1 (pyruvate transporter MPC1): implicated via orthology, IEA based on Mpc1 (Dme)
- YPT32 (Rab family GTPase YPT32): implicated via orthology, IEA based on Rab11 (Dme)
- YPT31 (Rab family GTPase YPT31): implicated via orthology, IEA based on Rab11 (Dme)
- RAS1 (Ras family GTPase RAS1): implicated via orthology, IEA based on Ras85D (Dme)
- ROX1 (Rox1p): implicated via orthology, IEA based on Sox21a (Dme)
- MPC2 (mitochondrial pyruvate carrier): implicated via orthology, IEA based on Mpc2a (Dme)

Further genes annotated to more specific terms (158):
HXK2, MCD1, POL2, EFT1, MRK1, ADE6, BDF2, SCH9, HYR1, URA7, BUB1, CDC10, SSL2, CYC8, EKI1, ARP1, TEL1, RGS2, KEX2, SWH1, MGT1, GLT1, MDM35, RIM11, FKH1,
GBP2, SWI3, KIP3, GIS1, TSC11, GPX1, SNF1, NGK1, SET2, DBP1, GAT1, CDC21, RAD26, HSC82, ARP2, RPD3, RSC1, NDC80, CDC14, CTT1, NOB1, TSA2, RAD3, GSH1, HYP2,
FRQ1, RPL40B, IRA1, URA8, ECM18, ICT1, TSA1, ARC35, PLC1, RPH1, DNL4, SFH1, NUF2, PTP3, MSH6, ARP3, NMA111, SKO1, GZF3, KSS1, OSH2, RSC8, AGE1, SSA3, CYS4,
MUP1, ALY2, RSC2, BCK1, SMC2, ERS1, HOG1, FUS3, ANB1, CTS2, SWT21, CLD1, CTA1, RAD1, GPX2, ABF2, YPT1, SNF5, AAH1, BDF1, MLH1, NPL3, LDB19, SSA2, IPL1,
HRR25, RNY1, GCN2, YKU80, CDC73, TOR2, TOR1, GTT2, RHO1, STE7, POL3, CKI1, MLH3, BUD2, RAD10, ROG3, DIT2, HXK1, RAD52, SSA1, CIN8, MAD3, BRF1, YPK3, DED1,
HSP82, PRE3, RDH54, RAD51, RIO1, MRL1, EFT2, UTP23, MEC1, CRM1, JHD2, MSH2, IRA2, PTP1, STE6, ROD1, SSA4, HOS2, RIM8, RPL40A, ALY1, LST7, COX2, PBS2, ECM21,
YME1, YVC1, CDC15, MSH3, HEM15, MSN5, DUN1, CSR2
